microRNA set: RP11-254I22.1
Species: Homo sapiens
Database: miEAA, NPInter mature

microRNAs (1):
hsa-miR-106a-3p
